Gene set: r9 part of nucleus of Roller
Species: Mus musculus
Database: Enrichr library Allen Brain Atlas
Set type: genes expressed above or below the brain average in a brain structure
Resource: http://www.brain-map.org/

Up-regulated or higher (301):
Sack1h, Itgb1, Mast4, Insl6, Pnrc1, Irak3, Hspa13, Vrtn, Endog, Entrep1, Pcbp3, Pgf, Ly6d, Cytip, Ubqlnl, TAS2R4, Tmem163, Capn1, Fgf20, Pros1, Layn, Adamts16, Cxcl10, Acadl, Ubxn8,
Abcc2, Nsmce1, KIAA1377, Pou2f1, ZNF362, Osgin1, Sspo, Klhl15, Angptl1, Mmp27, CYP2C9, Samd3, Cdh17, Tshz2, Dnajb7, Them4, Ppp1r3a, Htr2a, Mex3a, Lrp2bp, Nlrp2, Psma7, Lrrc34, Abcc5, C9orf72,
Mrpl19, Timm22, Tmc6, Slc22a13, Hnf4a, Meis3, Sack1e, Slc25a25, Fcf1, Stk32a, Ano10, Gdf15, Kcne2, Ttbk2, Tmem202, Hcrtr2, Cnr2, Dctd, Clybl, ZNF408, Vsx2, Sema3c, Trappc8, C1ORF53, Krtcap2,
Unc93a, Sytl4, Mcam, Ttll9, C16ORF13, Rbmx2, Wnt4, Sem1, Gas2l1, Pdlim2, Adam19, Top2a, Mdk, Hoxd4, Plin1, Med8, Brdt, Baz2b, Nhs, Snx22, Slc45a3, Ttll6, Skp2, Grin3b, SERPINA3,
Rab11fip5, Txnip, Abhd11, Nlrx1, Insig1, Yeats2, Metap1, Rttn, S100a10, Cnga4, Exog, Igsf3, Cript, Snx6, Ccdc61, Nox1, Frs3, Sec24a, Slc38a9, Rerg, Fam149a, C9ORF89, Kcnj14, Gyg1, Lcmt2,
Tubb1, Ikzf2, Slc22a3, Myom3, Lypla1, Ttc34, C17ORF62, Lhx4, NAT6, Idh1, Tspan17, Rassf2, Edem1, Cdc42ep5, Creb3l1, Polr2b, C8ORF37, Nrg2, Abcd4, Zfp474, Adra1a, Rab39b, Msto1, Aqp9, Wt1,
Ano2, Ppp1r3f, Cnmd, Oxa1l, Wnt2b, Cep350, Snx8, Mcf2, Wdr45, Itpr3, Gnmt, H1f8, Efhd1, Lipi, Anxa2, Taf1d, Pacrg, Rims4, Plxna3, Utp3, Ncoa7, Ufd1, Spag11b, Prps1l1, Crat,
Galnt12, Cdkn2b, Dcn, Sfn, Chmp1a, Dppa4, Atp5mf, Gga3, Npc1l1, Gabrg1, Psmb7, Agtr2, Elf4, Sell, Kcng1, Ndufc1, Dpysl4, Tmub1, Crh, Acsl1, Fgf13, Scara5, Myl12b, Srprb, Mtf2,
Anxa5, Chodl, Stc1, Plaat3, Frrs1, Acly, Lmo2, Hspb1, Edaradd, P2rx5, Fggy, Sacm1l, Sync, Dhrs13, Uso1, Adamts6, Gjd2, Serpinb2, Bmper, Dpy19l4, Anxa4, Rtl5, Dgkq, Dnai3, Lrrc10b,
Krt32, Itga11, Palld, Selenov, Hars2, Nfe2l2, Acyp2, Egln3, Mdc1, Tmco1, Tln1, Pfn4, Itga3, Cnot6, Bahcc1, Gcnt3, Setbp1, Runx1, Ugcg, Lgals1, Tbck, Edil3, Fech, Strap, Snx32,
Lhx5, Ldlr, Slc35b2, Aqr, Hspb8, Zfc3h1, Ptpn18, Slc34a1, Fam76b, Trmt112, Gem, Trak1, Pip4p2, Sla, Pou4f1, Msh6, Cradd, Gabra6, Rtkn, Nfatc2ip, Tnk2, Calhm4, Tchp, Tlr2, Tspyl5,
Mrpl46, Wnt8b, Elovl1, Me1, Jkamp, Trappc1, Map2k3, Pafah1b3, Pcdhb16, Rbm3, C17ORF75, Hlx, Calcb, Traf5, Fcer1a, Ube2g2, Ncoa4, Acot8, Fbxw8, Insrr, Npr1, Cst11, Clcn5, Mtap, Mob3b,
Zfp503

Down-regulated or lower (300):
1700024G13Rik, Acer3, Acot2, Acss1, Actl7a, Aebp2, Agxt, Agxt2, AIM1, Alg8, Ang, Anpep, Apba3, Apoc4, Araf, Arhgap6, Atf7ip2, Azgp1, B9d2, Bbs9, Bcap29, Bcl7a, Bhlhe23, Bicdl2, Blk,
Bmp15, Brox, Btn2a2, C10ORF82, C11ORF49, C11ORF68, C14ORF105, C1ORF194, C1ra, C1rl, C3ORF18, C8g, C9ORF135, Calhm2, Cars1, Castor1, Ccdc110, Ccdc158, CCDC169-SOHLH2, Ccdc17, Ccl25, Cd151, Cd3d, Cd40, Cd63,
Cd7, Cdca3, Cdk5r2, Cenpe, CES3, Chd1l, Chdh, Chl1, Chst9, Clec10a, Clip1, Col9a2, Coq10b, Cpox, Cpt1b, Cpxm2, Creb3l4, Cspg4, Cwc27, CXORF56, Cpn1, Dcakd, Dctn2, Dennd1c, Derl1,
Dgat2, Dhrs7b, Dhx34, Dnaja3, Dnhd1, Dolk, Dph3, Dppa5a, E2f7, Efcab9, Eif4e, Elk4, Emilin1, Eri2, Esco2, Etv1, Exoc3l2, Fam133b, Fam161b, Fam167b, Fam32a, Fbxo4, Fbxo43, Fbxo48, Fgg,
Fkbp14, Fndc8, Gapvd1, Gatd1, Gga1, Grap, Grk4, Grxcr1, Guf1, Gulp1, Herc6, Herpud2, Hey2, HLA-A, Hormad2, Hoxb1, Hsd17b1, Hsf5, Hyal4, Ido2, Igfbp4, Ikbip, Il23r, Il36b, Ip6k3,
Isca1, Itgb3, Kbtbd4, Kcnk4, Kcnk5, Kctd13, KIAA1324, KIAA1804, Kif20a, Kif3b, Klhdc9, Klk5, Krt13, Krt82, Larp4b, Las1l, Ldb2, Lect2, Lhpp, Lnx2, Lrrc2, Lrrk1, Lsm1, Lyrm2, Mad2l1bp,
Mak16, Marchf9, Mark3, Mboat2, Mccc2, Megf6, Mmadhc, Mmp12, Mmp13, Mmp28, Mprip, Mrpl33, Mrps16, Ms4a2, Mthfs, Mtnr1b, Muc20, Muc6, Myf6, Mylip, Naa35, Nags, Neil3, Nhej1, Nherf1,
Ninl, Nlrc3, Nnmt, Noc4l, Nono, Npl, Tec, Nxt1, Oaf, Obscn, Olfml3, Or10p1, Or14j1, Or1l8, Or1n2, Or52j3, Oxgr1, Padi6, Pank1, Papss2, Pawr, Pbk, Pcdh9, Pdlim4, Pdzd8,
Pkp4, Plcl2, Plekhb1, Pogk, Polr1g, Pon2, Prrt4, Prss37, Prss58, Psmc3ip, Pter, Ptges2, Ptk2, Ptpmt1, Ptpn13, Ptprn2, Pwwp2b, Rad9b, Rapgef3, Rbm28, Reg3a, Rfx4, Rhou, Rilpl2, Rin1,
Zfp36, Rnf169, Rpl27, Rrh, Rrp1b, Rsl24d1, Scly, Sdhc, Sec22a, Sema3f, Serpina7, Serpina9, Serpine1, Sf3b3, Siglecl1, Sirt7, Slc16a11, Slc17a3, Slc23a1, Slc39a8, Slc3a1, Smyd1, Spaca1, Srrt, Srsf11,
Stambp, Stk26, Sult1b1, Sult2b1, Tacc3, Taf6l, Tas1r1, Tbc1d10a, Tbc1d16, Tbpl2, Tdrd3, Tert, Tfeb, Tktl2, Tmc3, Tmem116, Tmem150a, Tmem71, Tmie, Tnfrsf13c, Tnfrsf17, TPD52L3, Tram1, Trim55, Trim60,
Trit1, Trp53rkb, Tsku, Ttk, Ttc8, Tuft1, U2af2, Ube2i, Upb1, Upp1, Vps13c, Vsig4, Wdr37, Wipi1, Zbtb39, Zbtb8a, Zfp287, Zfp46, Zfp467, Zfp692, Zgpat, Zkscan17, ZNF275, ZNF334, ZNF384
